# Nkx3-2 (NK3 homeobox 2)

Organism: Mus musculus
Source: UniBind robust binding sites
Method: ChIP-seq peaks with a well-placed motif match, within 1000 bases of a transcription start site; from most of the collection's experiments

Genes with a site, most supported first (1265):
Gm37329, Tcea1, Atp6v1h, ENSMUSG00000048538, Adhfe1, Mybl1, ENSMUSG00000104025, Cspp1, Lactb2, Gm37509, Eloc, Gm7094, ENSMUSG00000099343, Gm28624, ENSMUSG00000101754, Rnf149, Il1rl1, Uxs1, ENSMUSG00000100701, Col5a2, Slc40a1, Slc39a10, C230029F24Rik, Gm6757, Hibch,
ENSMUSG00000061863, Als2, Gm15464, Gm11590, Gm29640, Plekhm3, Gm37285, Gm28497, Zfand2b, Stk11ip, Gm37738, Gigyf2, ENSMUSG00000088775, Gm38277, ENSMUSG00000103292, Gm29100, Cops9, Capn10, Septin2, Hdlbp, Sept2, Fam174a, Gm28901, Gm37789, Gm29011,
ENSMUSG00000101330, Clasp1, Prelp, Csrp1, Ddx59, 9230116N13Rik, Gm18553, Gm43544, Gm29022, Ptgs2, Ptgs2os, Gm37648, Soat1, Tor3a, Gm37731, Cacybp, 4933417C20Rik, Gm36975, Gm38329, Dnm3os, Nme7, Blzf1, Ddr2, Ufc1, Dcaf8,
Or10j5, Chml, Desi2, Ppp2r5a, Gm6667, Rmnd1, Dcph1, Esr1, Fbxo5, Ulbp1, ENSMUSG00000092190, Gm48757, Rab32, Phactr2, Abracl, Reps1, Ahi1, Sgk1, Gm7678, Raet1e, H60b, ENSMUSG00000097705, Gm47696, Gm22811, Rnf146,
Hint3, ENSMUSG00000110744, Rwdd1, Gm48045, Gm47508, Gm47044, ENSMUSG00000046463, Marcks, Traf3ip2, Gm16364, Gm25613, Rps19-ps11, 4933404K13Rik, Popdc1, ENSMUSG00000094681, Gm47016, Mcm9, Gm47737, ENSMUSG00000112345, Dnajb12, Ddit4, Vps26a, Ddx50, Gm48072, 1700113B09Rik,
C730027H18Rik, Ube2d1, Cisd1, Gstt1, Casp14, Tmem259, ENSMUSG00000095615, Gamt, Gm15122, Apc2, Sgta, Snord37, Mfsd12, Ncln, Gm47573, Gm47245, Tcp11l2, ENSMUSG00000054027, Actr6, Gm47083, Gm47084, Gm32468, Gm17745, Gm29684, Eea1,
Dcn, Gm10754, Gm8633, Gm48884, Gm18409, Gm47999, Gm20758, Gm22507, Rab21, ENSMUSG00000112301, Ptprr, Rab3ip, ENSMUSG00000112627, ENSMUSG00000112470, ENSMUSG00000112716, Gm48341, ENSMUSG00000112237, Cdk4, Mbd6, Gli1, Esyt1, Gm29585, Zc3h10, Or6c201, Or6o1-ps1,
Or6c69b, Or6c74, ENSMUSG00000098265, ENSMUSG00000099081, ENSMUSG00000098503, ENSMUSG00000098948, Gm24013, Pes1, Ppia, Sec61g, ENSMUSG00000085091, Slc1a4, Sertad2, Commd1, Chac2, Slu7, Trim41, ENSMUSG00000081934, Gm12249, Zfp39, ENSMUSG00000086063, Aldh3a2, Ubb, ENSMUSG00000087120, Cd68,
Eif5a, Bacc1, Rnasek, Gm12314, ENSMUSG00000111450, Gm12324, Mettl16, Gm28180, Inpp5k, Gosr1, ENSMUSG00000084969, Crlf3, Zfp207, Myo1d, ENSMUSG00000084666, Gm11479, Ska2, Prr11, ENSMUSG00000098943, ENSMUSG00000105025, ENSMUSG00000099291, ENSMUSG00000104856, Rnf43, Gm11508, ENSMUSG00000081304,
Col1a1, ENSMUSG00000089404, Ppp1r9b, Slc35b1, Gm29477, ENSMUSG00000085578, 4833417C18Rik, Nfe2l1, ENSMUSG00000085586, ENSMUSG00000093004, Rpl23, Fbxo47, Gm11630, Pgap3, Krtap4-25, Krt13, Coasy, ENSMUSG00000065944, Fmnl1, Taco1, ENSMUSG00000085255, ENSMUSG00000093133, Mir3064, Smurf2, ENSMUSG00000099125,
Wipi1, Abca6, Cdr2l, Sphk1, Jmjd6, Mettl23, Tmc6, Oxld1, Ccdc137, Mrpl12, Ccdc57, Cybc1, Asxl2, 1110002L01Rik, ENSMUSG00000075833, Wdcp, 1700022H16Rik, Nt5c1b, ENSMUSG00000113285, Gm47733, Atxn7l1, F730043M19Rik, Lrrc72, Pnpla8, Gm47096,
3110039M20Rik, Ap4s1, Heatr5a, Nubpl, ENSMUSG00000114047, Snx6, Prorp, ENSMUSG00000112626, Trappc6b, Gm24377, Fkbp3, Fancm, Actr10, Six1, ENSMUSG00000087700, Atp6v1d, Eif2s1, Vti1b, ENSMUSG00000097729, Exd2, ENSMUSG00000084705, ENSMUSG00000113052, Fam161b, Coq6, Acyp1,
Gm47820, Tmed10, Gpatch2l, Sptlc2, ENSMUSG00000106091, Tshr, Galc, Gm47439, Gm47132, Otub2, Vrk1, A730018C14Rik, ENSMUSG00000096694, Ncapg2, D430020J02Rik, Akr1c6, Tbce, Or2ad1, Mir1896, Zkscan8, H4c11, Vmn1r193, H2ac10, ENSMUSG00000105109, H3c8,
H2bc9, H4c6, H1f3, H1f6, Gm11359, Serpinb9, Prpf4b, ENSMUSG00000113170, Riok1, Cage1, Jarid2, Gm37238, Cenpp, Nol8, Fbxw17, Rnf44, Mxd3, Lman2, Dapk1, Uqcrb, Ramacl, Gm48000, Sdha, Ccdc127, Gm47469,
Glrx, ENSMUSG00000114634, Gm48731, Gm47550, Serf1, ENSMUSG00000097022, Trappc13, Trim23, Shld3, Pde4d, Il6st, Fst, Gm47040, Pdhb, Fhit, Atxn7, Thoc7, Gm47780, Adk, Zmiz1, Gm32307, ENSMUSG00000115723, Timm23, Parg, Gm48910,
Gm48912, Gmfb, Gm49152, Rpl19-ps3, Mettl17, Gmpr2, Nedd8, Vmn1r-ps136, Kcnrg, Fdft1, Hmbox1, Ints9, Zc3h13, ENSMUSG00000115637, Gm49011, Cyp2c73-ps, ENSMUSG00000115292, Gm25831, Gm34643, Mbnl2, Pcca, Rimoc1, Gm2093, Gm49074, ENSMUSG00000077737,
Dab2, Gm5210, Rxfp3, ENSMUSG00000115138, Gm31458, Marchf6, Snord123, Laptm4b, 4930413F20Rik, Ankrd46, Rrm2b, ENSMUSG00000115249, Emc2, Gm10373, Gm24903, Mtbp, Mrpl13, Ntaq1, Zfp572, ENSMUSG00000115377, Efr3a, St3gal1, Gfus, Sharpin, Maf1,
Rbfox2, Gm49411, Tst, Mpst, Maff, Cbx6, Npcd, Atf4, Grap2, Slc25a17, Srebf2, Cyb5r3, Gm49463, Atxn10, Gtse1, Gm23737, Hdac10, Twf1, ENSMUSG00000095169, Gm24668, Ano6, ENSMUSG00000097643, ENSMUSG00000093529, Or10ad1b, 4930578M01Rik,
Racgap1, Lima1, ENSMUSG00000090500, Gm5475, Gm35853, Igfbp6, Zfp740, Pcbp2, ENSMUSG00000052414, Atf7, Copz1, Zfp385a, Gtsf1, Gm52946, ENSMUSG00000085048, Trap1, ENSMUSG00000115911, Med15, Dgcr2, Gm20518, Hira, Mrpl40, Or2aj6, Eif2b5, Igf2bp2,
Fetub, Snord2, Gm49518, Gmnc, Ccdc50, Gm10823, Gp5, Gm536, Tnk2, Hspbap1, Eaf2, Nr1i2, Arhgap31, Gm15575, Or5k8, ENSMUSG00000092599, Atp5pf, Gabpa, ENSMUSG00000116993, ENSMUSG00000116763, Il10rb, Ifngr2, ENSMUSG00000116964, Vps26c, 1600002D24Rik,
Tfb1m, 1700102H20Rik, Tulp4, Sft2d1, 4930506C21Rik, Gm49987, Prdm9, Riok2, Gm53028, Elob, Kctd5, Tsc2, Nthl1, Metrn, Stub1, Mcrip2, Gm17382, Smim29, ENSMUSG00000088022, ENSMUSG00000117084, Ndufv3, Brd4, Akap8l, Rab11b, ENSMUSG00000090952,
Zbtb22, Prrc2a, Gm17705, Ddx39b, 4833427F10Rik, Ier3, Dhx16, Mir1894, H2-M11, ENSMUSG00000092408, Gm20429, Or2n1e, Or2n1d, ENSMUSG00000118642, Polr1c, Tjap1, Abcc10, Rpl7l1, Trem2, Gm49893, Gm19585, Rab5a, Uhrf1, Khsrp, ENSMUSG00000117178,
4930583I09Rik, Dlgap1, ENSMUSG00000098193, Xdh, Dpy30, Gm50020, Ltbp1, ENSMUSG00000087959, Eml4, Mta3, ENSMUSG00000117361, 1700116H05Rik, Rnf125, BC051408, Srp19, Reep5, Sil1, Gm50149, Ankhd1, Tmco6, Dele1, 1700086O06Rik, Plac8l1, Tnfaip8, Gm6944,
Synpo, Gm19076, Tcf4, Cxxc1, Ctif, Gm47272, Atp9b, Timm21, Fbxo15, Gm50384, ENSMUSG00000117739, Tcirg1, Pitpnm1, Rps6kb2, Fibp, Ctsw, Kat5, Malat1, ENSMUSG00000098462, Esrra, Plaat3, Gm25855, Gm24453, Gm24452, Gm22744,
Gm25894, Gm22680, ENSMUSG00000108414, ENSMUSG00000118261, Hnrnpul2, Ttc9c, B3gat3, Incenp, ENSMUSG00000118100, Fads1, Stx3, Or5an11, Or5an1, Or5an6, Zfp91, Lpxn, Gm44505, Or5b24, Or5b104, ENSMUSG00000109343, Gm10819, Klf9, ENSMUSG00000095097, ENSMUSG00000104890, Cd274,
Sgms1, Papss2, Gm29863, Kif20b, Exoc6, Tm9sf3, Frat2, Pgam1, Lzts2, Btrc, ENSMUSG00000114673, Gm50444, ENSMUSG00000117697, Ccdc186, Pnliprp2, ENSMUSG00000043623, Fam204a, LOC118568411, Grk5, Nmt2, ENSMUSG00000087355, Gm13216, Nudt5, Cdc123, Mllt10,
ENSMUSG00000080846, Tubb4b, Surf2, Ddx31, Gtf3c4, Dolpp1, Or1j8, Or1j21, Zbtb6, Arpc5l, Gm13470, Gm13498, Rbm43, Tnfaip6, Prpf40a, Rprm, Galnt13, Gpd2, Marchf7, Ttc21b, Map3k20, Gm13703, ENSMUSG00000086546, Hoxd3, ENSMUSG00000100303,
Gm18494, ENSMUSG00000089015, Zfp385b, Or9g21-ps, Or5t5, ENSMUSG00000089732, Or4c99, Or4c120, ENSMUSG00000084295, Or4c10b, Mtch2, ENSMUSG00000081248, Alkbh3, Gm10800, ENSMUSG00000058281, ENSMUSG00000083495, Rcn1, Bdnf, Gm45346, Muc15, Gm13966, Dnajc17, Zfyve19, Sppl2a, Gm14029,
Vps16, Pced1a, Rnf24, 5330413P13Rik, Crls1, Gm14104, Mir3090, Crnkl1, Cfap61, Xrn2, Nxt1, Zfp1001, Abhd12, Gm22187, Defb20, Tm9sf4, Mapre1, 2310005A03Rik, Blcap, Platr27, Ralgapb, Ift52, Fitm2, ENSMUSG00000053353, Sdc4,
Znfx1, Zfas1, Gm25878, ENSMUSG00000098430, Gm14321, Vapb, Gmeb2, Dnajc5, Prpf6, Pcmtd2, Zfhx4, Mrps28, Snx16, Ca13, Cpa3, ENSMUSG00000105670, Pld1, Mannr, ENSMUSG00000065361, ENSMUSG00000102505, Prkci, Skil, Mfn1, Gm37128, Dcun1d1,
ENSMUSG00000085655, ENSMUSG00000083353, Gm29741, Elf2, Ndufc1, Naa15, Rab33b, 5031434O11Rik, Gm38200, Setd7, Tm4sf1, Gm26671, Gm9645, 1700007F19Rik, ENSMUSG00000104586, ENSMUSG00000036381, Mbnl1, Gm37589, Vmn2r2, Gm22279, Lekr1, Gm412, B3galnt1, Gm37617, Gm37725,
Gm37892, Tdo2, Mnd1, Trim2, Gm26343, Slc25a44, Thbs3, Muc1, Gm15417, Pmvk, Ilf2, Sprr2d, ENSMUSG00000105708, Psmd4, Golph3l, Gm42671, Polr3gl, Notch2, Ampd1, Bcas2, Gm43696, ENSMUSG00000104973, ENSMUSG00000105355, Chia1, Tmem167b,
Amy1, S1pr1, Gm9889, Slc35a3, 1700061I17Rik, ENSMUSG00000105597, Gm42510, Gm43011, Mir367, Mir302d, Mir302c, Mir302a, Mir302b, Gm42998, ENSMUSG00000106095, Ube2d3, 4930539J05Rik, Nfkb1, ENSMUSG00000088932, Trmt10a, Mttp, Pkn2, 9530052C20Rik, Gm43445, Lmo4,
Syde2, ENSMUSG00000077892, Zzz3, Lrriq3, Fpgt, Gm5285, Srsf11, Sdr16c6, Gem, Rmdn1, Ccnc, Gm11905, Casp8ap2, C9orf72, ENSMUSG00000084828, Gne, Zbtb5, 1700055D18Rik, Exosc3, Tmod1, Or13d1, Txn1, Or2k2, Gng10, Ugcg,
ENSMUSG00000083304, Orm1, Gm11212, Tnc, ENSMUSG00000088367, Gm11228, Gm12914, Focad, Wincr1, Larp7-ps, ENSMUSG00000077622, Ift74, ENSMUSG00000081030, Jun, Junos, Cyp2j13, Dnai4, Mier1, Oma1, ENSMUSG00000086172, Btf3l4, Txndc12, Ttc39a, Ttc39aos1, Gm12825,
Cmpk1, Gm24045, Cyp4b1-ps1, Uqcrh, Rad54l, C530005A16Rik, Ccdc163, Mmachc, Dmap1, Elovl1, Or13p10, Or13p8, Gm12898, Ccdc30, Macf1, 1700021L23Rik, Ago3, Mir7119, Gm12936, ENSMUSG00000087470, ENSMUSG00000087575, Marcksl1, Taf12, Pafah2, Zfp46,
Kdm1a, Padi4, Plod1, Pgd, Cdk11b, Gm16023, Pex1, Rbm48, Krit1, Cdk14, Gm43219, Gm42719, Gm3203, Sema3a, Gm42975, Slc4a2, Gm22656, Actr3b, Insig1, Gm26608, Hadha, Hadhb, Mir1960, Selenoi, Ift172,
Zfp512, ENSMUSG00000106950, Gm43809, Fam53a, Fam193a, Acox3, Mrfap1, C1qtnf7, ENSMUSG00000087290, ENSMUSG00000105136, Ncapg, 1600023N17Rik, Gm42617, Ccdc149, Gm42635, ENSMUSG00000118495, Fam114a1, Gm43627, Gm43311, Gm42726, Rhoh, Gm43795, Sgcb, Gm43799, Gm15982,
Exoc1, Cenpc1, Ythdc1, Ugt2b34, ENSMUSG00000105240, Cox18, Ppef2, Nup54, Mrpl1, Gm42604, Abraxas1, Gm43514, Slc10a6, Mir5619, Gm43545, Idua, ENSMUSG00000090963, Golga3, ENSMUSG00000086247, Chek2, Hscb, 1700069L16Rik, Gm15727, Gm38102, Hcar2,
Mphosph9, Mtrfr, Ywhag, Prkrip1, Zscan21, Cops6, Zfp157, Nudt1, Trrap, Rpl21, 8430423G03Rik, Gm42791, 5930430L01Rik, ENSMUSG00000088118, Ahcyl2, Tmem209, Ssmem1, Gm42895, Akr1b8, Gm43443, Creb3l2, Gm44282, ENSMUSG00000107488, Gm43967, Ggct,
Vmn1r-ps9, Vmn1r25, Tigd2, ENSMUSG00000108098, Gadd45a, Igkv13-80-1, Rpia, Eif2ak3, Gm44427, Tcf7l1, Reg3g, Mrpl53, ENSMUSG00000087578, C87436, ENSMUSG00000107561, Vmn1r-ps28, Rbsn, Gm23035, Suclg2, Gm26011, Uba3, Gm44108, ENSMUSG00000108074, Gm43947, ENSMUSG00000108270,
Sumf1, Gm43964, Tatdn2, Slc6a1, ENSMUSG00000081805, Mbd4, Ift122, Aicda, Gm16557, Spsb2, Tpi1, Tnfrsf1a, Ndufa9, Parp11, Gm44135, Klri1, Gm44149, Strap, Dera, Gm11077, Iapp, ENSMUSG00000087302, Med21, ENSMUSG00000095288, Gm43908,
Amn1, Resf1, ENSMUSG00000083351, ENSMUSG00000107985, Gm45013, Rpl28, Zfp865, Nlrp2, Lgalsl2, Zfp78, Vmn1r68, Zfp128, Ube2m, Ppp1r13l, Gm44658, Nlrp9b, Gsk3a, Cic, Snrpa, Actmap, Pld3, 2310022A10Rik, ENSMUSG00000108592, Fbl, ENSMUSG00000109015,
Sirt2, Nfkbib, Zfp84, Zfp383, Zfp568, Wtip, Gm12758, ENSMUSG00000086526, Zfp619, Zfp175, Gm44818, Sphk2, ENSMUSG00000003271, ENSMUSG00000109602, Nav2, ENSMUSG00000095292, Tjp1, Tars3, Cers3, Akap13, Kif7, Gm45203, Cib1, Rccd1, Zscan2,
Wdr73, ENSMUSG00000109194, Gm10160, Me3, Hikeshi, Gm45220, Tmem126b, Lamtor1, Tomt, Or52r1, Or52p1, Gm34225, Gm44777, Coq7, ENSMUSG00000108979, Lyrm1, Dcun1d3, Tmem219, Zfp764l1, Srcap, Stx4a, Prss8, Wdr11, Gm16201, Bet1l,
Ric8a, Gm45785, Gm6471, R74862, Tnfrsf22, Gm44909, Gm45408, ENSMUSG00000110356, Polb, Ikbkb, Rnf170, Hook3, Gm45692, Gm45250, Adgra2, Brf2, ENSMUSG00000077445, ENSMUSG00000106007, Asah1, Frg1, Fat1, ENSMUSG00000110409, Gm45255, ENSMUSG00000086190, Spcs3,
Gm45265, Nek1, Palld, Gm45459, Zfp868, Zfp869, Mir7066, Pgpep1, Fam32a, ENSMUSG00000087750, Elmod2, ENSMUSG00000074215, Trmt1, Nacc1, Farsa, Hook2, Gpt2, ENSMUSG00000109754, Gm45332, Herpud1, Arl2bp, Dok4, Gm26265, Kctd19, Lrrc36,
Psmb10, Pla2g15, Slc7a6, Slc7a6os, Prmt7, Gm22085, Cmtr2, Kars1, Terf2ip, ENSMUSG00000097783, Tmem123, Cfap300, Cep126, Mtmr2, Mre11a, Ankrd49, Gm23455, Gm22579, ENSMUSG00000110915, Pus3, Tmem218, Or8g51, Gm47347, ENSMUSG00000110981, Tlcd5,
Usp2, Rps25, Trappc4, Ttc36, Pafah1b2, Nxpe1-ps, Btg4, Pou2af2, 4930563M21Rik, Sin3a, Prmt2ip, Arih1, Gm34105, Ints14, Pclaf, Csnk1g1, Mir3109, Bnip2, Gm28731, Myzap, Gm18821, ENSMUSG00000099310, Elovl5, Tpbg, ENSMUSG00000094179,
ENSMUSG00000094263, Snhg5, Adamts7, Tbc1d2b, C78334, Pik3cb, Armc8, Srprb, Gm37750, Acad11, Parp3, Rrp9, Manf, ENSMUSG00000090207, Gm37436, Ip6k1, 4930535L15Rik, 4930447F24Rik, Ccdc51, Tma7, Plxnb1, Ubp1, Gm47095, Ss18l2, ENSMUSG00000092042,
Gm26797, Tcaim, Fyco1, 2010315B03Rik, Dynlt3, Mid1ip1, Uxt, A230072C01Rik, Gm14562, Dmd, Cysltr1, ENSMUSG00000082590, ENSMUSG00000084047, Gm26406, ENSMUSG00000079806
